# MITOTIC SPINDLE

Organism: Homo sapiens
Source: Enrichr library COMPARTMENTS Curated 2025
Set type: proteins located in a subcellular compartment
Resource: https://compartments.jensenlab.org/Search

Genes (169):
KIF23, HAUS2, ASPM, RCC2, MAPK1, KIF22, HAUS7, KAT2A, PHLPP2, ECT2, ZNF367, NCOR1, NCAPG, KAT5, TMEM9, MAD1L1, IQCB1, OR2A4, KIFC1, TNKS, SMC3, PTPN7, MAPRE1, WDR62, CDC6,
GOLGA2, CDC16, PKHD1, TUBG1, RACGAP1, HECW2, SKA3, EML3, EML4, TUBB2A, MAD2L1, DYNLL1, DLGAP5, NUMA1, EPB41, SIRT2, CXCR2, RMDN2, KIF20B, MAP9, MAPRE3, CUL3, NGRN, TUBB3, RMDN1,
PYCR3, KAT2B, KIF11, SPOUT1, EFHC1, HSF1, ATAT1, ALPK3, NUDC, HNRNPU, SMC1A, KIFC2, HNF4G, HAUS3, NUSAP1, TUBB6, BCCIP, TBL1X, RTRAF, TUBB4A, CDC7, WDR5, TPX2, YPEL5, FLCN,
TUBB2B, PKP4, ZZZ3, CKAP2L, AGBL5, RNASE7, MAP4, CDC14C, HAUS6, SPAG5, CLASP1, PRKD2, HEPACAM2, LIMK2, HAUS4, CEP295, NEDD9, FAM161A, CCDC117, TUBB4B, MAP1S, IKBKG, GPSM2, TFDP2, USP44,
MAP10, LSM14A, HAUS8, RPS3, TRAT1, ARHGEF7, GMNN, HAUS1, NUP62, WAPL, SACK1D, SGF29, GIT1, MYF6, CDK5RAP2, SLC34A1, KATNA1, AURKA, MBIP, NUDCD2, HDAC3, TUBB8B, KIF18A, NEXMIF, TUBB,
TBCK, TPR, SKA1, CENPE, CCSAP, PRC1, TADA3, STAG2, TRAPPC14, RMDN3, CDC14A, AAAS, KIF2B, TBL1XR1, KATNBL1, CLTC, CDK1, KIF18B, TAF1D, TACC3, DCTN1, GPX2, DCDC2, ODAM, CDC27,
CD180, KLHL22, KAT14, TADA2A, CKAP2, DR1, DIAPH1, WNK1, ESPL1, HAUS5, KNSTRN, TUBB8, PMEPA1, DCDC1, YEATS2, TPPP, MAPKBP1, NIN, CDC42
